Organism: Rattus norvegicus
Source: Rat Genome Database disease ontology annotations
Evidence codes: ISO sequence orthology

Genes annotated directly (1):
- Abcb11 (ATP binding cassette subfamily B member 11): ISO from OMIM; ISO from ClinVar PMID:10579978; ISO from CTD PMID:36142670 | disease progression, ISO PMID:20447715; ISO PMID:23758865

Disease: progressive familial intrahepatic cholestasis 2
A progressive familial intrahepatic cholestasis characterized by autosomal recessive inheritance that has material basis in mutation in the ABCB11 gene on chromosome 2q31.
Identifier: DOID:0070222
Synonyms: BSEP deficiency; PFIC2; progressive familial intrahepatic cholestasis type 2
Parent terms: is a autosomal recessive disease; is a progressive familial intrahepatic cholestasis
